Organism: Homo sapiens
Source: Enrichr library Rare Diseases AutoRIF Gene Lists
Set type: genes associated with a disease
Resource: https://amp.pharm.mssm.edu/geneshot/

Genes (41):
- ALDH1A3 (aldehyde dehydrogenase 1 family member A3)
- ARC (activity regulated cytoskeleton associated protein)
- BCL6 (BCL6 transcription repressor)
- BCOR (BCL6 corepressor)
- BMP4 (bone morphogenetic protein 4)
- C12orf57 (chromosome 12 open reading frame 57)
- CHRND (cholinergic receptor nicotinic delta subunit)
- CHRNG (cholinergic receptor nicotinic gamma subunit)
- CRYBA4 (crystallin beta A4)
- CRYBB1 (crystallin beta B1)
- EFHC2 (EF-hand domain containing 2)
- FOXE3 (forkhead box E3)
- GCNT2 (glucosaminyl (N-acetyl) transferase 2 (I blood group))
- GDF6 (growth differentiation factor 6)
- HCCS (holocytochrome c synthase)
- MAOA (monoamine oxidase A)
- MAOB (monoamine oxidase B)
- MEIS1 (Meis homeobox 1)
- MFRP (membrane frizzled-related protein)
- MITF (melanocyte inducing transcription factor)
- NAA10 (N-alpha-acetyltransferase 10, NatA catalytic subunit)
- NDP (norrin cystine knot growth factor NDP)
- OPA1 (OPA1 mitochondrial dynamin like GTPase)
- OTC (ornithine transcarbamylase)
- OTX2 (orthodenticle homeobox 2)
- PAH (phenylalanine hydroxylase)
- PAX2 (paired box 2)
- PAX6 (paired box 6)
- PDE6D (phosphodiesterase 6D)
- PITX3 (paired like homeodomain 3)
- RAX (retina and anterior neural fold homeobox)
- SAG (S-antigen visual arrestin)
- SHH (sonic hedgehog signaling molecule)
- SKI (SKI proto-oncogene)
- SOX2 (SRY-box transcription factor 2)
- SRY (sex determining region Y)
- STRA6 (signaling receptor and transporter of retinol STRA6)
- TFAP2A (transcription factor AP-2 alpha)
- TFAP2C (transcription factor AP-2 gamma)
- VSX2 (visual system homeobox 2)
- ZIC2 (Zic family zinc finger 2)

Gene set: Microphthalmia syndromic 3
